Organism: Homo sapiens
Source: Harmonizome dataset WikiPathways Pathways 2024
Set type: pathway
Association: protein-pathway associations from curated pathways
Measurement: association by literature curation

Genes (41):
GRIA4 PRKCB GRIA3 PPP1CB GRIN2A PRKCA GRIN1 RAP1B PPP1CC GJB1 MAPK3 PPP1R1A ACTB PRKACB ACTG1 MAP2K1 GRM1 GRM5 ADCY1 GRIA2 RAP1A PRKACG DRD4 PRKACA CALM1
GNAS GNAI1 GRIA1 CAMK4 DRD1 CAMK2A CREB1 ACTG2 ADCY8 PRKCG ARAF DRD2 RAF1 MAP2K2 PPP1CA MAPK1

Gene list: Common pathways underlying drug addiction
Link: https://www.wikipathways.org/pathways/WP2636.html
